Organism: Xenopus tropicalis
Source: Alliance of Genome Resources disease annotations
Evidence codes: IEA electronic annotation

Associated genes (1):
- aldh18a1 (aldehyde dehydrogenase 18 family member A1): implicated via orthology, IEA based on ALDH18A1 (Hsa)

Disease: hereditary spastic paraplegia 9B
A hereditary spastic paraplegia that has material basis in autosomal recessive homozygous or compound heterozygous mutation in the ALDH18A1 gene on chromosome 10q24.
Identifier: DOID:0110825
Synonyms: autosomal recessive complex spastic paraplegia type 9B; autosomal recessive spastic paraplegia 9B; SPG9B
Parent terms: is a autosomal recessive disease; is a hereditary spastic paraplegia
